# positive regulation of cellular component biogenesis

Organism: Mus musculus
Source: Gene Ontology annotations
Aspect: biological process
Further genes annotated only to more specific terms: 563
Evidence codes: IEA electronic annotation; IGI genetic interaction

Any process that activates or increases the frequency, rate or extent of cellular component biogenesis, a process that results in the biosynthesis of constituent macromolecules, assembly, and arrangement of constituent parts of a cellular component.

Genes annotated directly (1):
- Ldb2 (LIM domain binding 2): acts upstream of or within, IGI with Ldb1 (positively regulates cellular component biogenesis) PMID:17991461

Genes annotated directly: involved in, IEA (4):
- Evl (Ena-vasodilator stimulated phosphoprotein)
- Pik3r1 (phosphoinositide-3-kinase regulatory subunit 1)
- Plek (pleckstrin)
- Prkca (protein kinase C, alpha)

Identifier: GO:0044089
Parent terms: is a regulation of cellular component biogenesis; is a positive regulation of cellular process
Regulates: positively regulates cellular component biogenesis
Child terms with annotated genes: positive regulation of protein-containing complex assembly (234); positive regulation of heterochromatin formation (2); positive regulation of actin filament bundle assembly (70); positive regulation of ribosome biogenesis (1); positive regulation of inclusion body assembly (9); positive regulation of plasma membrane bounded cell projection assembly (145); positive regulation of hyaluranon cable assembly (3); positive regulation of extracellular matrix assembly (11); positive regulation of cell junction assembly (116); positive regulation of organelle assembly (94); positive regulation of exosomal secretion (15); positive regulation of t-circle formation (3); positive regulation of synaptonemal complex assembly (1); positive regulation of dense core granule biogenesis (2)
